Organism: Homo sapiens
Source: Gene Ontology annotations
Aspect: molecular function
Evidence codes: IBA biological aspect of ancestor; IDA direct assay; IEA electronic annotation

Genes annotated directly (2):
- SLC11A2 (solute carrier family 11 member 2): enables, IDA PMID:17109629; IBA; IEA
- MMGT1 (membrane magnesium transporter 1): enables, IEA

GO term: cobalt ion transmembrane transporter activity
Enables the transfer of cobalt (Co2+) ions from one side of a membrane to the other.
Identifier: GO:0015087
Parent terms: is a transition metal ion transmembrane transporter activity
